GO term: response to Thyroglobulin triiodothyronine
Species: Homo sapiens
Database: Gene Ontology annotations
Description: Any process that results in a change in state or activity of a cell or an organism (in terms of movement, secretion, enzyme production, gene expression, etc.) as a result of a Thyroglobulin triiodothyronine stimulus.
Identifier: GO:1904016
Parent terms: is a response to chemical
Child terms with annotated genes: cellular response to Thyroglobulin triiodothyronine (1)
Aspect: biological process
Evidence codes: IEA electronic annotation

Genes annotated directly (2):
- GLB1 (galactosidase beta 1): involved in, IEA
- SLC2A1 (solute carrier family 2 member 1): involved in, IEA

Further genes annotated to more specific terms (1):
- INHBB (inhibin subunit beta B)
